Inferior colliculus, dorsal nucleus
Mus musculus (genes given as human orthologs), Harmonizome dataset Allen Brain Atlas Adult Mouse Brain Tissue Gene Expression Profiles

Set type: tissue
Association: gene-tissue associations by differential expression of gene across tissues
Measurement: gene expression by in situ hybridization

High expression (770):
PIGC, UBQLN2, TMEM39A, FANCB, ADAMTS9, YEATS4, OSR1, CASP8, C14orf93, SPECC1L, EXOG, PRKRIP1, FABP6, SH2D3C, CCIN, RAG2, ZBTB7A, MINPP1, HTRA2, ARNT, IRGC, NEK8, RNF144A, GUCY2D, NKAIN3,
PGC, PGPEP1L, NCF2, GIPC2, CFP, SLFN5, RDM1, CA5A, LAS1L, SHARPIN, ARHGEF15, METTL5, WRAP73, MEIS3, FAM20A, ZNF426, GRM6, TNFRSF11A, CXXC4, PLXNA1, KAT2B, POFUT1, IDI1, ELMOD2, LMF1,
SPO11, PAK4, ATP7B, YARS2, GPAM, NHERF4, HP1BP3, SOX15, SLC27A3, ADPGK, ATOH8, NAA50, SCRN2, EIF5B, MYNN, CD3G, DDO, LSR, CIB1, SERPIND1, FCF1, SMARCD3, ITGAD, GALK2, SLC66A1,
NUDT16L1, EBI3, MBD4, TLE2, PALS2, DEPDC1B, SSC4D, LRRK1, DPEP3, CASP2, DNMT3L, MRC1, LRIT1, WBP2NL, ATM, HABP4, GABRB2, LRRC14B, TRIM63, PITX1, SEPTIN1, TULP3, TIPE1, SMARCA4, TAAR6,
TRIM6-TRIM34, TAF15, SOCS3, ANGPT4, PCDHB5, LIMS2, PRKD1, TSLIG1, CST8, TRIM10, GDF2, NFRKB, ZNF780B, PRSS22, CFAP300, ERG, CYP4F2, CCNL1, INPP5D, ACTBL2, ZNF566, NT5C2, SACK1F, RNF186, FZD6,
KPNA6, MGAT2, TCEAL7, NYAP2, LYRM9, DENND4C, MTBP, NPL, LOC102723903, PLA2G2E, RALGAPB, BET1L, KCNN4, LRRC14, MAB21L1, EPHB1, DNAJC11, FAT4, PIK3R6, ZNF800, TCHHL1, CEBPE, PTPN13, CYP39A1, ATF7IP2,
GPR33, MYOD1, INHA, PSMB11, CAND2, HOXB1, STMND1, MEOX1, ARFRP1, TYRP1, ANXA1, CYP4F12, SLC61A1, LCTL, FREM2, PPEF2, C10orf71, ZNF799, OTX2, TICAM2, CCR8, PABPC4L, SOX14, PDE3B, MICALL2,
TFAM, SERPINB12, PLA2G4B, PFKFB1, SSPN, SRD5A1, PPA2, OR1D2, SS18L2, EMP2, PFAS, KLF15, RHBDL3, FIBIN, JSRP1, TMEM17, HYAL4, SLCO2A1, SLC12A5, MAD2L2, PLSCR5, PPIA, MCUB, NAIF1, FAM3B,
ACAP1, ZC4H2, DYDC1, ZSCAN29, IGDCC3, LARP6, CFAP74, ARHGEF10L, SYCP2, AP5B1, NDST4, RUNDC3B, C12orf71, PEX7, SP1, MAFF, CCR2, ZC3H10, MRGPRX3, RAD23B, SACK1G, FANCC, CHCHD4, CLPP, MANBA,
C16orf86, EDN2, PIK3C2G, FOXF2, CALHM6, THBS1, ATP13A2, C7, SIRT1, HYKK, TREH, SLC7A11, XRCC1, MPST, LINGO2, MATK, PHLDA2, RSPH14, AP4S1, H2AC15, RAB11B, VSIG1, LCN6, EPGN, KRTCAP3,
GFRA3, CAVIN1, UAP1L1, TRIM31, PSIP1, TRAP1, ZNRF4, LYZ, ECI2, IGFBP1, EDEM2, ZMIZ2, DDB2, SDF4, TMPRSS11E, CES3, VAX1, AGO3, POLR2H, APBA3, CSTPP1, DPP3, C14orf119, WASF2, DOCK11,
GSTO2, CXorf66, RAB34, GRIP2, FGF23, STPG4, CYB5D1, DNAJC4, LAMTOR1, ADAM32, SDSL, NSL1, PYCR2, MST1R, DNASE1L1, IMPDH1, ACER3, FMO4, CNTN6, IK, COIL, BCLAF1, TMEM132D, SCARF2, ZNF804B,
CLCN7, ACOT9, RFX1, FABP4, FGD1, ZNF790, GDPGP1, AQP2, UCN, PCLAF, CASQ1, KDM4D, MAP2K7, CDCA3, LPAR5, OR52D1, NUDT13, HOXD1, SH2D1A, TSKU, SEMA3F, PADI2, PRG2, SLC6A18, CYP4A11,
C16orf78, DDX56, LMTK3, PRMT2IP, MAGED1, MRPL24, NEUROG2, OGFOD2, NEURL3, RAMP1, RBM34, HAUS7, BCLAF3, SAXO1, SRD5A3, FGF8, CTRL, MYOT, ELF3, TAFA5, ZNF296, CIITA, IBA57, TMEM109, SH2D4A,
HIPK2, CCL3L3, RPS2, MCM4, ACSF3, TBX3, IL4R, LEO1, ELP6, MCMDC2, PRND, LRRC8D, ZNF567, PPP1R16A, RPL17, OPTC, FBXL7, RASGRP2, KLF2, LAT2, TM9SF1, SPRED3, CCDC71L, PLK5, HELT,
KRT81, RPA2, IER3IP1, RCOR2, MNMIP1, BICRA, BMF, SAFB, FERMT2, SETDB1, TIPRL, XRCC4, GSTCD, SOX2, HEPHL1, ADGRG3, OR9Q1, SLC25A27, OMP, MZT1, PTX4, KRT6B, RIPK1, GATAD2A, POLK,
UQCRQ, ZSCAN26, LTBR, RHOC, DNAAF6, CBLN2, LYSMD3, RBL2, MAP3K14, KIRREL1, SRSF11, GFRAL, PDIA5, PNLIP, RAB33A, SCARF1, ANO1, IL17RE, SCN7A, C19orf44, SST, MPP4, TIE1, KHSRP, GYPC,
MAMDC2, CD53, GNB1L, CPSF6, TNRC18, CHAC1, KCNA2, H1-6, MARCHF4, C17orf75, ZNF559-ZNF177, GPR18, OCLN, TMC3, LIMD1, LMAN1L, FHIT, LCN9, BCAR3, ZFHX3, CHMP4C, FAAP24, ZNF319, TRERF1, DVL2,
HPX, UBE2T, ZNF565, PPT2, IGSF8, ZNF462, ANGPTL7, RMP64, APH1B, PRDM16, BICC1, NMU, NINL, FYB1, NFKB2, OR1L8, PCDHGC4, UNC80, HDDC3, ARHGAP29, SLC9A5, AKT1S1, MYOC, SIM2, RASEF,
CYB5D2, ITM2A, ZNF516, AXIN2, NUBP2, MIER3, ACSBG1, BSND, DUSP9, IRF2, OR6A2, OR3A3, IFT27, PIGV, SLC47A1, SMAP2, XRCC2, DSG4, DNAJB7, KRT71, HOXB2, PIM3, TFAP2D, GHR, LINGO4,
COL9A2, SERPINA11, DDX46, SLCO1B3, CCDC178, SLC16A1, GPR75, LPXN, CNTN5, XRN2, TSPAN8, FBXO4, CDAN1, RPL13, PAQR6, PRSS27, INTU, MEGF6, CCNB2, AHCTF1, ARID5B, ZFAND4, UBE2M, PTCHD4, RICTOR,
AMOTL2, TMEM106A, TRIM29, SDR42E1, HS1BP3, FSIP2, SUSD2, ADH5, WDR25, SPTSSB, MEI4, RGCC, ITGAX, TET2, RPS17, ANG, PCCA, TEX44, DUSP12, RMC1, TXLNG, SUSD4, CXCR1, MAP4K4, GTF2E1,
KLHL22, RGL3, GPATCH2, ANKRD39, SLC25A45, PLD5, MLLT1, ARHGAP31, PEX26, SAPCD2, POFUT3, OASL, ERRFI1, ECI1, C1orf174, SELENON, CD34, PMM2, SOX18, PM20D2, KLHL10, EMC10, CPLX3, PSMF1, UBQLN3,
PNISR, PLCB2, CUEDC1, C18orf54, ABRAXAS1, GIGYF1, METTL3, CLEC12B, ZCCHC3, CACHD1, HCN4, TKTL2, KYAT1, CIMIP2B, BBS5, GAB2, STON2, ZBTB7B, LOXL3, PREX2, STK31, TTC4, GALR3, GRIA4, EN1,
H2AZ1, MAGEB18, UMOD, PLEKHO2, CNOT6, ADAMTSL1, GDF6, ASGR2, TMEM94, STAT5A, CYP2J2, OR4E2, TECR, BORCS6, TLE3, BTK, NFE2L1, KLHL36, WDR83, PTGER3, SCGN, TTC24, ZFTA, SLC22A6, ANKDD1B,
FANCI, GNA13, TES, AP1G2, CDCP1, MTHFS, IGLON5, TRIL, TPST2, PCSK6, ZNF775, FAM167B, RRP15, MLPH, HBEGF, SF3A3, NCKAP1L, KRTAP15-1, TRIM42, CNTN4, OPRD1, CXCL14, CYTH3, SEMA6A, LEMD3,
VSTM4, CBFA2T3, THBD, RNASE2, RAD9A, TMEM168, KDM5C, CYP2C8, COL24A1, ZNF608, TCF7L2, DNAL4, RTBDN, ZSCAN5B, CNPPD1, OPN1LW, PCDHA6, ZBTB42, DDR2, RPL13A, VSTM2B, LTBP1, DCPS, CYP24A1, GMNC,
UTP3, POU2F3, PTPN14, EFHC2, CYP26B1, UNK, CCL1, ADAD1, KIRREL2, HOXC12, ZNRF1, HK3, TEX261, AIF1, ACSL1, TLN2, LRCOL1, SLC11A1, OR4N5, SPOPL, ATG4B, SFTPA1, RIN3, LIN37, CIDEA,
SH3BP2, CRAMP1, TMEM247, CNPY4, FAM76A, MPP7, C2orf76, ATOSB, PRDM6, IRX1, CNOT3, CEP57, TMEM177, MMP2, POLDIP2, BTNL9, CDH5, ZNF467, SIN3A, FKBP15, PHF2, CFH, SLC39A8, C11orf65, TMEM41A,
ELOVL2, ID3, SLIRP, IL1R2, GPR179, IL10RB, LRG1, SLC2A8, PLP2, ANKK1, PUS7L, ALDH1A1, CHERP, IRX2, MAPK8IP3, UPB1, PTPRM, HAO2, GPR34, SOD3, RGMA, SMG7, BGN, NOTCH2, WDR43,
MAST3, ATG9B, BLOC1S4, MRGPRX4, CCDC187, BLTP1, XKR8, CACNA1S, BBS2, NPY, KCNC2, PHF1, OR6N1, ARAP1, KCTD8, ABCD3, IL12RB1, TCP11X2, RIPK2, JPH2

Low expression (803):
RCCD1, NFYB, TLE1, LDLRAP1, ARF3, CDC34, RBBP6, ACTN4, XRCC6, PIBF1, YAP1, LTO1, TOMM6, ZBTB48, NMB, EMG1, ILKAP, TRMT5, DNASE1, THOP1, TRAPPC2L, VPS4A, RABL2A, YBEY, NUDT1,
LHX4, UBE2V1, MIS18BP1, RAB3B, FABP3, XDH, USP48, ALDH18A1, NUP43, KGD4, IKZF4, YEATS2, RNF224, SERPINB13, PDZK1, VPS13C, BCL2L2, LARP1, CARM1, SEMA4A, TP53INP1, GALNT11, PCGF6, PRKCZ, CISD2,
NLE1, ALDH16A1, NHLRC3, PAN3, HEATR1, TMEM87A, CHRD, TBC1D9, DSC2, SNRNP27, ELOVL7, SMIM8, C1QTNF7, MGAT4A, SLC25A22, KTI12, QTRT1, EIF2B4, HINFP, CCNH, THRA, ILF2, KRT23, NGFR, AVPI1,
CEP95, SCRG1, CCDC181, ATP6V0A1, NPHP4, CAMSAP1, AMIGO3, TMA16, TRH, CASP6, RBP3, EPX, POC1A, ANKRD49, GCC2, TMEM147, CD4, ACTG1, C1QTNF6, AP3S1, GNPDA1, CREB1, MYH4, SPINDOC, PLEKHA1,
E2F4, C3orf38, RAMP3, ASCC2, COMT, AQP9, BAMBI, RAD54B, RAD54L, NIFK, LMBRD1, BRAP, EFL1, RILP, CRIM1, OCRL, SPMIP10, HELQ, LLPH, NAB1, LRRC57, SF3A1, NTF3, PFKFB2, DNAJA4,
WDR41, SHROOM1, RPS6KB1, SEMA5A, IL17B, NAA60, CRH, SLC4A8, CLIC5, PPP1R3A, SETD5, ERICH1, METTL6, DHCR7, RPN1, TOP3B, COX10, NVL, TXNDC9, SYT4, TMEM161B, FIS1, TGFBRAP1, PAX8, MEP1A,
NAALAD2, APOM, VPS37C, DHX30, SOSTDC1, RPS13, TEX10, SLC22A14, EXOC7, ZFAND2B, LMAN2L, TASP1, ZNF148, CFAP77, OMA1, CDH16, PIAS4, UCP2, BCKDK, MCEE, APH1A, PRDX2, FDX1, KLHL24, VILL,
ZHX3, SMIM20, NOC2L, CNOT1, NHP2, LARGE2, MBTD1, HAUS8, EFNA3, HGFAC, XXYLT1, SPATS2, AMDHD1, DND1, IPO11, EIF3M, CIAO2A, FAM178B, ABHD16A, MRPL27, GEN1, RPS15, MIA2, TOMM70, CISD3,
TDRD5, RORC, ERCC3, MPND, ENTR1, POC1B, SPTLC1, NCSTN, CDRT4, MTF2, SRMS, CS, PRSS12, PHOSPHO2, PEAK1, CWC25, MAPRE1, EPHA7, PROZ, NSUN2, CLOCK, MACIR, NTSR1, CAMK1D, PHF23,
NAA16, MRPS12, EMC6, PI4K2B, SHISA4, PCBD1, ATP11B, SYNCRIP, FBXO6, HSD3B7, SCARA5, FAM149B1, DTNBP1, MLF1, PRELID3B, GPX6, H2BC10, PFDN1, FTCD, NDFIP2, WBP4, HRAS, DEPDC7, OS9, DNAH10,
G6PC1, C1orf162, ARHGDIA, CIMAP2, REXO2, RALA, DUSP19, PRKCI, SFSWAP, BBLN, PMCH, GNG4, FBXO8, COL4A2, GNPNAT1, ARR3, HSD17B7, SLC25A20, CPSF3, DDX19B, ABHD5, SPMIP9, EVI2B, IKZF1, DUS1L,
FAM174C, GDAP2, ISY1-RAB43, TM6SF1, TAF4B, SDHA, BTN1A1, JKAMP, VASH2, RNPS1, GET3, SLC18A3, PRKAG2, ELK1, OLFML2B, METTL14, PPP2CA, JARID2, TERF1, FGF3, PPP2R1B, HSD17B13, ZNF112, DFFA, C19orf47,
FBXL4, RIOX2, NCBP1, RPP40, IKZF3, FAM199X, GTF2B, ACTR2, COPS8, EIF6, F2, ZNF488, NEUROD4, EI24, OSGIN1, HIP1, MTMR6, CST5, NFU1, MYBL1, HMG20B, CAAP1, VKORC1L1, TMEM53, MYO5B,
TMEM248, RNF167, PDGFA, EIF2B2, BAG2, AURKB, CLIP4, TSEN34, TNPO3, TBC1D10B, ZNF410, RPL18A, CCL21, RCC1L, GSTM4, GTF3C2, ACADS, N4BP2L1, COX15, KCNJ6, NAF1, CBR1, ADRB1, SMPD4, L2HGDH,
PLA2G2C, CLDN14, IL1A, ZNF654, GPR68, AP4B1, TMEM9B, GINS4, CNTN1, EIF3B, MEF2B, KHK, EPM2AIP1, TMEM50B, AMN1, ACSL4, AP2S1, RNASEL, RFC4, CMTM7, TRIM17, ATP5PD, COG2, ACOXL, ACER1,
TMEM125, CSNK2B, DBH, TMC1, C1RL, RBM11, IDH3A, ENTPD6, ADAM11, TIPIN, CTNNBIP1, THPO, CORO1C, TM7SF2, PEX14, LNX1, KIFAP3, ZCCHC8, CSNK1G2, MTRES1, LARP7, VPS53, KASH5, DOK5, TFAP2A,
EMILIN2, LAD1, ICOS, UBE2Q1, UQCRC2, TRMT6, TEX35, TMEM208, ZKSCAN8, UBQLN1, BNIPL, EDF1, CLDN1, MBTPS2, PCNA, TMEM39B, SLC6A4, CLPTM1L, PAFAH2, KCTD6, CYP2E1, OOEP, EDAR, APOL6, CMTR1,
TPP2, NDST2, TRAFD1, SLC11A2, OTOR, TMEM186, FOXM1, SORBS2, SLX4, SRBD1, IDNK, IFT52, RNF121, DNAJC15, IPO13, COX7A2, RWDD2B, TSPO, MICAL2, PROC, TBCK, SPMIP5, ANGEL2, ZBTB39, NOL3,
ABRA, PTK6, METAP1D, TRIM14, TUBGCP4, FKBP8, SLC17A8, TRIR, ENOX2, BOLL, PRMT9, PELI3, PLXNC1, PPID, NME1, DNAJC16, WTIP, AUP1, AGBL4, SMIM3, MYO1C, IL15RA, MRPL20, TMEM183A, UAP1,
PSTPIP2, PLXNA3, LRAT, GTF2I, APEX1, CDKN2D, SLC35F5, CORO2A, CLCF1, RUFY4, TMEFF1, GTF2F2, SLC5A2, ENKD1, ACVR1, ZNF362, PRKCSH, PNPO, ANLN, CDO1, WDHD1, TSR3, GASK1A, LIPT1, CDK2AP1,
MRPL58, LIME1, PAFAH1B2, AP1M2, FOXB1, MRPL12, LCK, MRPS5, TRHR, CACTIN, KAT7, LMX1B, SEC63, FHAD1, HIRA, INO80, STC2, SLC45A3, ZDHHC5, FFAR2, TMEM128, ARPC1A, PCF11, RIN2, ZMAT5,
TCP1, WDR4, BARD1, LRSAM1, RTN2, ARMH3, RCSD1, SLC44A4, MRPS28, MAT1A, C15orf40, STX11, KRCC1, POLE3, AP2M1, AZIN1, USP16, FLJ22184, SPIB, KLHL25, IARS2, HOOK2, USP1, GNAO1, FOXD3,
NELFE, QTMAN, FOXD4, TARS1, RALGPS2, CHRM4, GPR3, CD302, EFHD1, OTULINL, ZBTB34, ARHGAP25, PGLYRP3, ZNF24, COMTD1, SMG9, ZZZ3, SLC36A2, BUB1, MORN4, CXCR2, INMT, ELOC, OXTR, TIMM50,
DSG2, FGD2, EGR4, TMEM205, CASK, LDAF1, NSUN4, ALKBH8, PASK, MKLN1, STEAP4, NDUFB9, FAM111A, RFK, MED23, CDKN2A, FBXO16, TMEM242, TMED4, KIN, GPR61, BBS7, ITGAE, ADRA2B, SBNO1,
TYW2, CRK, NEDD1, MS4A6A, NAPEPLD, ZFC3H1, TBC1D23, CDCA7, STN1, TRPC4AP, SIDT1, ZSCAN20, TXNDC5, CAB39L, SIRT5, CMAS, USH2A, RAB30, RNF223, SMC5, TPP1, NR3C2, DNAI7, HSPA4, ABRAXAS2,
GPRC5A, LHFPL1, RASSF9, SMG5, JMY, SMURF1, SLC40A1, CFAP107, TRPV6, SPACA1, ZSCAN21, RCOR1, PGLYRP2, CIMAP1D, ARHGAP45, MFSD6, GPR176, GCNT1, TRMT2A, SNX8, GNRH1, ENTPD5, GEM, ADCK1, ACADSB,
ASB4, VPS72, PNCK, DCAF10, FBXO45, NXNL1, ISG20L2, ERCC4, RNF130, BNIP1, CGRRF1, NOP10, LMBR1L, DCXR, ZNF408, FKBP3, AADAT, CHCHD5, RAB39B, HCRT, CCND2, MATCAP2, DHRS1, CD2BP2, BFAR,
TMEM218, LRRIQ1, DEDD, DUT, DLAT, VPS54, RAB24, TSLIG3C, NUTF2, EARS2, CSNK1D, RCC1, GOLGA4, SIRT3, SLC15A2, ZNRF2, CAPZA1, SEMA5B, SH3BP5L, HLCS, ZNF449, FGFR1OP2, CPA5, MAPK6, MYG1,
BCL2L12, UBE2F, CADPS2, TOMM20, PLIN3, GATA1, MGARP, IFT70A, P3H1, TUBB4A, FZD3, DYNC1LI1, CALML4, CYB5R1, RYR3, RIOK2, MGAT1, RRP36, CNOT6L, TIMM17A, POC5, ARMC8, BRMS1L, LANCL2, ESRRG,
SPRYD4, C1QBP, GIMAP8, CHMP6, OXT, MRPS18B, SWI5, RBM15B, GPR101, B3GALNT1, UGT1A3, ATP10B, UPK3BL1, GCLC, CD5, TRHDE, TRIB2, SYCN, RMND5B, RARS2, B3GNT8, CCNA2, TNFRSF17, ADAM19, AKAP8,
MTAP, MAPK1IP1L, HDAC9, SLC45A1, TSSK3, MRPL32, TMPRSS11D, AP5M1, APPBP2, BBS10, ATP5IF1, LIAS, TARS2, CTC1, USP25, SPEM1, SCTR, C1orf35, PTDSS2, PCGF1, MRPL30, AR, ADAMTS1, PWWP3B, ZSWIM1,
GABRP, PSMA8, FRZB, BST1, GMEB1, WDR47, CNGA1, AFM, ZNF202, CDHR3, PIK3R4, CIMIP6, ADAMTS14, SASS6, RBCK1, PRPF8, SLC25A51, ATG4A, ADD1, CFAP68, GOLGA7, KIF5B, RIOK3, NRCAM, MYLK3,
EIF4EBP2, FASTKD4, OR2T1
